# Hereditary spherocytosis

Organism: Homo sapiens
Source: Enrichr library Rare Diseases AutoRIF Gene Lists
Set type: genes associated with a disease
Resource: https://amp.pharm.mssm.edu/geneshot/

Genes (190):
ABCB11, ABCB6, ABO, ACD, ACE, ACP1, ACTB, ACVRL1, ADA, ADD2, ADD3, ADM, AFM, AFP, AGA, AK1, ANK1, APC, APOE, AQP1, ARHGEF1, ATM, ATP7B, BAX, BCAM,
BCL11A, BCL2, BCR, BMPR2, BOLL, C3, C6, CA2, CAD, CAND1, CAST, CBL, CD19, CD27, CD34, CD36, CD4, CD44, CD46, CD47, CD5, CD55, CD58, CD59, CD68,
CD79A, CDA, CGA, CHURC1, CMBL, CPD, CREBBP, CRP, CUL3, DAO, DOCK6, EDA, EMP3, EPB41, EPB41L1, EPB41L2, EPB42, EPO, ESD, EYS, F2, F8, FAP, FES, FGFR1,
FLNA, G6PD, GAA, GALE, GAN, GAPDH, GATA1, GATA3, GCG, GEM, GET1, GLO1, GPI, GSR, HAMP, HBA1, HBB, HBD, HBG2, HBM, HFE, HLA-A, HMOX1, HP, HPN,
HPRT1, IDE, INS, ITCH, ITGA4, JAK2, JAK3, KCNN4, KCTD6, KIT, KLF1, KY, LAT, LSS, MAG, MAL, MARCO, MARS1, MIF, MKI67, MMD, MPL, MPP1, MTHFD1, NEDD8,
NES, NFE2, NID2, NMS, NTS, OBSCN, PAGE3, PAH, PDF, PDGFRA, PDGFRB, PDK1, PGD, PGK1, PGM1, PGP, PHB1, PIEZO1, PKLR, PKM, PLEKHG3, PNP, POLE, POMC, POR,
PRDX2, PRRX2, PTPRT, PTS, RAN, REN, RET, RHAG, RHCE, RHO, SCD, SCT, SDHA, SDSL, SEC23B, SLC26A6, SLC4A1, SLC4A1AP, SLC4A2, SLC4A3, SMPD1, SP1, SPTA1, SPTB, SPTBN1,
SPX, TAF3, TAT, TBP, TBX21, TERT, TG, TLE5, TNF, TNFSF13B, TPM3, TPO, TRIO, TRPC6, UGT1A1
